# protein localization to chloroplast

Organism: Arabidopsis thaliana
Source: Gene Ontology annotations
Aspect: biological process
Evidence codes: IBA biological aspect of ancestor; IGI genetic interaction; IMP mutant phenotype

A process in which a protein is transported to, or maintained at, a location in a chloroplast.

Genes annotated directly (4):
- SCY2 (SecY protein transport family protein): acts upstream of or within, IMP PMID:28213560 | involved in, IBA
- AT5G55210 (uncharacterized protein): acts upstream of or within, IMP PMID:32528495
- ALB3 (63 kDa inner membrane family protein): acts upstream of or within, IMP PMID:28213560 | involved in, IBA
- ALB4 (OxaA/YidC-like membrane insertion protein): acts upstream of or within, IGI with ALB3 PMID:26265777 | involved in, IBA

Further genes annotated to more specific terms (48):
ABA3 AT1G04945 AT2G24020 AT3G09860 AT4G15810 AT5G01590 AT5G22210 AT5G28750 AT5G39790 AT5G59500 CAO CLPC1 CPFTSY CR88 DAL1 emb1211 EMB1923 EMB2083 emb2458 emb2737 EMB3144 FTSH11 FTSH12 ftsh4 FtsHi1
HCF106 HSP93-III MDH OEP16-1 PAP2 PAP9 PSB29 TIC110 Tic20-I Tic20-II Tic20-IV Tic20-V TIC21 TIC40 TOC120 TOC132 TOC159 TOC75-I TOC75-III TOC75-IV Toc90 ycf1 ycf2

Identifier: GO:0072598
Synonyms: protein localisation to chloroplast
Parent terms: is a protein localization to organelle
Child terms with annotated genes: protein import into chloroplast stroma (43); protein import into chloroplast thylakoid membrane (6); maintenance of protein location in chloroplast (1); protein localization to chloroplast starch grain (1)
